# WP_GENETIC_CAUSES_OF_PORTO_SINUSOIDAL_VASCULAR_DISEASE

Organism: Homo sapiens
Source: MSigDB 2026.2.Hs, WikiPathways

Genetic causes of porto sinusoidal vascular disease

Members (37):
- ARHGAP31 (Rho GTPase activating protein 31)
- BEND6 (BEN domain containing 6)
- BTK (Bruton tyrosine kinase)
- C4orf54 (chromosome 4 open reading frame 54)
- CDC42 (cell division cycle 42)
- CHCHD2 (coiled-coil-helix-coiled-coil-helix domain containing 2)
- COX4I2 (cytochrome c oxidase subunit 4I2)
- CXXC5 (CXXC finger protein 5)
- CYBA (cytochrome b-245 alpha chain)
- CYBB (cytochrome b-245 beta chain)
- CYBC1 (cytochrome b-245 chaperone 1)
- DGUOK (deoxyguanosine kinase)
- DLL4 (delta like canonical Notch ligand 4)
- DOCK6 (dedicator of cytokinesis 6)
- EFL1 (elongation factor like GTPase 1)
- EIF6 (eukaryotic translation initiation factor 6)
- EOGT (EGF domain specific O-linked N-acetylglucosamine transferase)
- ESR1 (estrogen receptor 1)
- GTF2I (general transcription factor IIi)
- IBTK (inhibitor of Bruton tyrosine kinase)
- KCNN3 (potassium calcium-activated channel subfamily N member 3)
- MAPK1 (mitogen-activated protein kinase 1)
- MAPK3 (mitogen-activated protein kinase 3)
- NCF1 (neutrophil cytosolic factor 1)
- NCF2 (neutrophil cytosolic factor 2)
- NCF4 (neutrophil cytosolic factor 4)
- NFKB1 (nuclear factor kappa B subunit 1)
- NOTCH1 (notch receptor 1)
- NOTCH4 (notch receptor 4)
- NOX3 (NADPH oxidase 3)
- RAC1 (Rac family small GTPase 1)
- RBPJ (recombination signal binding protein for immunoglobulin kappa J region)
- SBDS (SBDS ribosome maturation factor)
- SHCBP1 (SHC binding and spindle associated 1)
- SP1 (Sp1 transcription factor)
- TLR8 (toll like receptor 8)
- TLR9 (toll like receptor 9)

Exact source: WP5269
